PMC4074565 F1
Homo sapiens, Enrichr library PFOCR Pathways 2023

Study: PMC4074565
Set type: genes read from a pathway figure of a published paper
Resource: https://pfocr.wikipathways.org/

Genes (9):
TSC2 TSC1 FNIP1 MIOS NPRL2 GIP WDR24 SEC13 FLCN
